# X-linked properdin deficiency

Organism: Homo sapiens
Source: Alliance of Genome Resources disease annotations
Evidence codes: IAGP association of genotype and phenotype

A complement deficiency characterized by decreased plasma levels of complement factor properdin and increased susceptibility to Neisseria species infections that has material basis in homozygous or hemizygous mutation in PFC on chromosome Xp11.23.

Associated genes (1):
- CFP (complement factor properdin): implicated, IAGP

Identifier: DOID:0111768
Synonyms: CFPD; CFP-RELATED CONDITION; complement factor properdin deficiency; PFD; properdin deficiency, type 1; Properdin Deficiency, Type I
Parent terms: is a X-linked recessive disease; is a complement deficiency
